Organism: Homo sapiens
Source: ChEA3 tissue library, urinary
Content: genes co-expressed with the factor in samples of this tissue

Co-expressed genes (300):
CLDN7, TMEM127, CDC42BPG, ZBTB7B, PTPN6, TNK1, MAPK13, NBEAL2, SEMA4A, STAT6, JUP, ESRP2, RARG, EVPL, TTC22, EPN3, FUT3, ARHGAP27, MBP, RASAL1, EPB41L1, STAP2, DDR1, GRB7, TOM1L2,
LAD1, NHSL3, SLC8B1, SPINT1, TMCO4, ANXA11, ZBTB4, PLEKHA7, MYH14, RIPK3, CRYBG2, EPS8L2, TMEM79, TACSTD2, SCAMP2, TMEM229B, MFSD6, TMEM184A, SMIM22, PIP4K2C, ELMO3, PRRG4, BAG1, CELSR2, ERBB3,
RBBP8NL, HSPB1, PTK2B, SLC9A8, LPIN3, KDF1, ZBTB7A, PLEKHN1, SPRYD3, CYB561, PPL, C6orf132, HS3ST6, EVPLL, ABHD12, TYMP, B3GALT4, STXBP2, TJP3, MOB3C, RAPGEFL1, INAVA, SACK1C, RHOV, LPAR5,
GAS2L2, P2RY2, SLCO3A1, PROM2, SLC16A5, MYO5B, SACK1H, AGFG2, ARRDC1, SYT7, GPRC5C, WWP2, RNPEPL1, JADE2, ST14, RAB25, SDC1, CRB3, ARHGEF10L, PIK3IP1, ZBTB7C, DHX58, PLEKHG3, LYPD3, EEIG1,
TRIM29, MPP7, CXCL16, KRT13, DNAJB2, SLC39A11, SYNGR2, SOWAHB, TAPBPL, TRPM4, H2AJ, BICDL2, ASAH1, TMC4, TMBIM1, LSR, ZNF385A, DEGS2, KRT15, ZBTB42, LRP10, PLEKHA6, ALS2CL, VAMP8, TPD52L1,
FXYD3, HLA-C, ZDHHC5, FAM110C, NECTIN4, DENND2D, KRT4, ZNF750, PLCD1, PSD4, TRADD, ARHGEF5, CRYBG1, PPP1R13L, LRATD1, SSH3, CMIP, TBC1D10A, S100A4, CNOT12, LLGL2, ILDR1, CEBPA, CDC50B, S100A9,
CALML3, BHLHE41, RP11-61D1.2, SLC4A11, AQP3, ITGB7, CASZ1, UNC93B1, SULT2B1, TNFSF13, RP11-347H15.1, TMEM51, FABP12, SYTL1, CBLC, GGT6, TOLLIP, TAPBP, CD9, CCL17, SYK, GRN, PAK6, B3GNT3, MYD88,
CTNND1, INPP5D, TAOK3, MLLT6, HR, SNX33, ELF3, SPTBN2, LGALS7B, ARHGEF37, CYB561D1, KRT19, MAL, NIPAL3, EHF, FOSL2, TEF, CYMP, ARHGAP30, LGALS3BP, SLC44A4, EPHA1, DUOX1, ZNF185, BSPRY,
CDH1, TEX2, CAPN1, PLXNB2, AP1M2, DUOXA1, TNFRSF14, TP53AIP1, RAB5B, ARHGEF34P, CST3, SLC52A3, C1orf116, MKNK2, TMEM134, PLEKHG6, CNKSR1, TINAGL1, ERMP1, COMT, CD82, GM2AP1, PITX1, RIN2, DTX2,
BARX2, FOXN1, SACK1E, FUCA1, SACK1F, CASP1P2, LGALS3, PGLYRP3, ANO7L1, MUC1, GBP2, NT5C2, FXYD4, CUL9, S100A8, ETV7, ADAMTSL5, FBXL17, ALDH3B2, NECTIN1, SRC, SERINC2, PRY, UBA7, MYLIP,
CBX7, POR, EPS8L1, DCAF11, LITAF, SLC44A2, NR1H2, MBD2, PKP3, CAB39L, ASPG, ARHGAP1, CTSH, CGN, ZFP36L1, RREB1, DNM2, CHP1, RNF128, IQSEC2, AP5B1, TP53INP2, SREBF1, GBP6, RETREG2,
PLEKHM1, PSMB8, SUN2, TMEM238, TMEM9B, RGL2, CLU, CEP170B, PRYP3, CRACDL, SLC6A12, PRICKLE3, SIRT7, SORT1, CLIC3, TMC6, HLA-DMA, RP11-754I20.1, NAPA, PTPN18, AC007742.3, ELOCP26, MINK1, LRRC1, ARSFP1

Transcription factor: IRF5 (interferon regulatory factor 5)
